GO term: maintenance of blood-brain barrier
Species: Drosophila melanogaster
Database: Gene Ontology annotations
Description: Maintaining the structure and function of the blood-brain barrier, thus ensuring specific regulated transport of substances (e.g. macromolecules, small molecules, ions) into the brain, and out of the brain into the blood circulation.
Identifier: GO:0035633
Synonyms: maintenance of BBB; maintenance of blood/brain barrier
Parent terms: is a tissue homeostasis
Aspect: biological process
Evidence codes: IDA direct assay; IMP mutant phenotype

Genes annotated directly (2):
- Ama (Amalgam): involved in, IMP PMID:32878945
- cold (coiled): involved in, IDA PMID:21423573
